Organism: Homo sapiens
Source: Enrichr library DSigDB
Set type: genes related to a drug: targets, kinase assay hits, perturbation signatures and literature links
Resource: http://tanlab.ucdenver.edu/DSigDB/DSigDBv1.0/

Genes (27):
- MAPK3 (mitogen-activated protein kinase 3)
- KCNH2 (potassium voltage-gated channel subfamily H member 2)
- REN (renin)
- ADRB3 (adrenoceptor beta 3)
- TDP1 (tyrosyl-DNA phosphodiesterase 1)
- VEGFA (vascular endothelial growth factor A)
- PTGS2 (prostaglandin-endoperoxide synthase 2)
- CYP2D6 (cytochrome P450 family 2 subfamily D member 6 (gene/pseudogene))
- EDN1 (endothelin 1)
- ACTA2 (actin alpha 2, smooth muscle)
- GRK2 (G protein-coupled receptor kinase 2)
- ARRB2 (arrestin beta 2)
- IL5 (interleukin 5)
- GNAS (GNAS complex locus)
- TNF (tumor necrosis factor)
- MMP2 (matrix metallopeptidase 2)
- CYP1A2 (cytochrome P450 family 1 subfamily A member 2)
- ADRB2 (adrenoceptor beta 2)
- MMP9 (matrix metallopeptidase 9)
- MAPK1 (mitogen-activated protein kinase 1)
- ADRB1 (adrenoceptor beta 1)
- CYP1B1 (cytochrome P450 family 1 subfamily B member 1)
- TSHR (thyroid stimulating hormone receptor)
- ALPP (alkaline phosphatase, placental)
- BAX (BCL2 associated X, apoptosis regulator)
- BCL2 (BCL2 apoptosis regulator)
- RB1 (RB transcriptional corepressor 1)

Gene set: Ici 118551 CTD 00001255
